Organism: Mus musculus
Source: Enrichr library MGI Mammalian Phenotype Level 4 2024
Set type: genes associated with a phenotype
Resource: http://www.informatics.jax.org/

Genes (9):
Cdkn2a, Gas1, Bmp4, Bcar3, Col2a1, Trp53, Pitx3, Mitf, Bbs4

Set: Abnormal Posterior Eye Segment Morphology MP:0005195
